Disease: Renal-Hepatic-Pancreatic Dysplasia 1
Species: Rattus norvegicus
Database: Rat Genome Database disease ontology annotations
Identifier: DOID:9001991
Synonyms: RHPD1
Parent terms: is a renal-hepatic-pancreatic dysplasia; is a Dandy-Walker syndrome
Evidence codes: ISO sequence orthology

Genes annotated directly (1):
- Nphp3 (nephrocystin 3): ISO from OMIM
